Relations of Homo sapiens NR6A1 in MSigDB transcription factor motif sets, through Pathway Commons

NR6A1 controls expression of AAK1; ABTB2; AMD1; ARMC8; BCL11A; BCL11B; BHLHE40; CHD2; CLUAP1; CLUH; CPNE1; CTNND2; DMD; DRAM2; EPN3; ERBIN; ESRP2; EXOSC9; FGF9; FLT1; FOXO1; GK; GNAO1; GNAZ; GPR155.
NR6A1 controls expression of HNF1B; HOXB13; HOXB6; HOXC10; HOXC13; HOXC4; HOXC6; IL2RA; INSR; INTS8; IRAG1; ITGB8; KCNJ2; KCNMB2; KIAA0586; KLK15; KTN1; LINC00905; MALL; MCF2; MEF2C; MIR9-1HG; MLLT6; MT-ND1; MT-ND2.
NR6A1 controls expression of MYL3; NFE2; NFIB; NFIL3; NOG; NOL4L; NPFFR2; PRAC1; PSMC3IP; RASAL1; RPS6KB1; SDR9C7; SEZ6L; SLCO1C1; SLITRK1; STAC2; TIMM9; TMEM132E-DT; TNKS1BP1; TNRC6A; TRPS1; TUBD1; USP34; WBP1L; WFIKKN2.
NR6A1 controls expression of ZFYVE1; ZNF532.
NR6A1 has its expression controlled by AR; ATF1; CDX2; CEBPG; CREB1; CRX; E2F1; E2F4; E4F1; ESR1; FOXA1; FOXA2; FOXD3; FOXJ1; HNF1A; LEF1; MAFG; MAX; MAZ; MEF2A; MSX1; MYB; MYC; NFE2L1; PBX1.
NR6A1 has its expression controlled by PITX2; POU2F1; POU6F1; RB1; RXRA; STAT1; TAL1; TCF3; TFDP1; TFDP2; VDR; VSX1; ZEB1.